Organism: Homo sapiens
Source: Enrichr library Rare Diseases AutoRIF ARCHS4 Predictions
Set type: genes associated with a disease
Resource: https://amp.pharm.mssm.edu/geneshot/

Genes (200):
ITPR3 FLNB NOMO1 NOP9 MAPKAP1 SEPTIN9 GNA12 SEC61A1 LASP1 PERP CD109 SYNJ2 LIMA1 SLC38A2 IQGAP1 MET SNX9 ARFGEF2 SLC25A43 STRN ZNF37CP IPO7 EMP1 RAD23B NPC1
CRIM1 BLTP2 PXDC1 SZRD1 PKM UGGT1 TRIP12 SDC4 FLII PDCD1LG2 GPR107 TBC1D2 ARHGAP29 TGOLN2 GS1-124K5.7 NOMO2 UBE3C RP11-133L14.2 TPD52L2 PIEZO1 FNDC3B EXT1 FURIN BPNT2 CTD-2623N2.3
LRRC59 ZDHHC5 NFE2L2 ANLN OTUD7B ACTN4 RP11-700F16.2 ATP11A PTPRK SHC1 NDST1 SNAPC5P1 HEG1 FRMD6 FLNA CDC50A IFFO2 ESYT2 ATP13A3 EIF4G1 UBE2Z TRAM2 PIP5K1A TMOD3 LHFPL2
ITGA3 ITGB1 NPLOC4 SLC16A3 ITGB5 CALR AC090094.1 CLIC4 WDR1 GALNT2 MTPN PPARD PTPN14 ACTN1 POFUT1 TPM4 MICAL2 CAPN2 TMED5 EHD4 CREB3L2 FZD6 HTR4 ATL3 MINK1
RP11-252A24.8 NIBAN2 TMBIM1 PRNP ITGA2 CAST TRAPPC10 TJP2 TWF1 LAMP1 DLG1 LMNA PTPN11 TLN1 MYOF ANKRD52 PALM2AKAP2 HDLBP CKAP4 SH3PXD2A RP11-420A21.1 GNS B4GALT1 RAB35 RAB11FIP5
DAB2 CANX MYO1B FGD6 KIFC3 TMEM185B SLC9D1 RP11-90O23.1 ITGAV KIRREL1 BCAR3 MPRIP EPHA2 AHRR HERC2P7 ANO6 SRPRA NCEH1 CDC42BPB ASPH HUWE1 MMP14 GCN1 STK24 CD44
LAMC1 FN1 PPL ETF1 GANAB RP11-383G10.1 SUPT6H ISY1-RAB43 SURF4 SLC7A1 RALGAPB CTSA GALNT10 PI4K2A ZNF781 NT5E PVR TNS3 SGMS2 SLC4A2 ABCC1 PARVA OVCH1 CNOT12 SLC39A7
OSMR MYO1E TRIO TRAM1 TFE3 THBS1 CHPF2 FAM120A CYFIP1 MYO1C FPR3 NOTCH2 SRXN1 CTNNA1 COPG1 RRBP1 SQSTM1 P4HB INF2 ZFP91 MOGS ADIPOR2 MYH9 ADAM9 SLK

Gene set: Porokeratosis disseminated superficial actinic 1
